# FOXO3

Organism: Homo sapiens
Source: miEAA, TransmiR Transcription factors precursor

microRNAs (8):
hsa-let-7b, hsa-let-7c, hsa-mir-21, hsa-mir-30d, hsa-mir-34a, hsa-mir-34b, hsa-mir-34c, hsa-mir-622
